Organism: Saccharomyces cerevisiae S288C
Source: Alliance of Genome Resources disease annotations
Evidence codes: IEA electronic annotation

Associated genes (1):
- STE6 (ATP-binding cassette a-factor transporter STE6): implicated via orthology, IEA based on ABCB1 (Hsa), Abcb1a (Mmu)

Disease: inflammatory bowel disease 13
An inflammatory bowel disease that has material basis in variation in the ABCB1 gene on chromosome 7q21.1.
Identifier: DOID:0110893
Synonyms: ABCB1-RELATED CONDITION; IBD13
Parent terms: is a monogenic disease; is a inflammatory bowel disease
